# Etodolac

Organism: Homo sapiens
Source: Harmonizome dataset DrugBank Drug Targets
Set type: drug
Association: protein-drug associations by manual literature curation
Measurement: association by literature curation

A monocarboxylic acid that is acetic acid in which one of the methyl hydrogens is substituted by a 1,8-diethyl-1,3,4,9-tetrahydropyrano[3,4-b]indol-1-yl moiety. A preferential inhibitor of cyclo-oxygenase 2 and non-steroidal anti-inflammatory, it is used for the treatment of rheumatoid arthritis and osteoarthritis, and for the alleviation of postoperative pain. Administered as the racemate, only the (S)-enantiomer is active. (Chemical Entities of Biological Interest Ontology, CHEBI_4909)

Genes (9):
- ALB (albumin)
- PTGS1 (prostaglandin-endoperoxide synthase 1)
- PTGS2 (prostaglandin-endoperoxide synthase 2)
- RXRA (retinoid X receptor alpha)
- SLC22A6 (solute carrier family 22 member 6)
- UGT1A10 (UDP glucuronosyltransferase family 1 member A10)
- UGT1A3 (UDP glucuronosyltransferase family 1 member A3)
- UGT1A9 (UDP glucuronosyltransferase family 1 member A9)
- UGT2B7 (UDP glucuronosyltransferase family 2 member B7)

Link: http://www.drugbank.ca/drugs/DB00749
